# Miller-Dieker syndrome

Organism: Homo sapiens
Source: Enrichr library Rare Diseases AutoRIF Gene Lists
Set type: genes associated with a disease
Resource: https://amp.pharm.mssm.edu/geneshot/

Genes (143):
ADAMTS4, UBE3A, ASPA, OCRL, TRARG1, IKBKB, SRPX2, EHMT1, ZEB2, EIF2AK3, PAFAH1B3, WDR62, IKBKG, BBS10, FOXP1, RELN, DCX, LDB3, NSD2, ARX, PAFAH1B1, NSD1, LBX1, COL18A1, TF,
PRKN, TCF4, TUBB2B, PAFAH1B2, TPO, PMP22, DISC1, PFN1, RPH3AL, USP6, POMC, CDK1, EBP, ABR, CRK, OLAH, POLE, ULK1, EOMES, NUDC, ECD, CTBP1, TRPV1, PCDH19, PHOX2A,
RAC1, RHO, ATR, AKAP10, HIC1, PTER, BHLHA9, ADRB2, COIL, SATB2, CCDC85C, SP2, TP53, DPH1, NXN, TSC1, YWHAE, SRL, TLR4, MESP1, TBR1, NF1, TBL1X, FLNA, CHAT,
DCLK1, MCPH1, C6, CA1, LZTR1, NKX2-2, CDC42, NOTCH1, SIRT1, NDE1, MECP2, CDK2, CAMTA2, SRY, RAB3GAP1, SELL, MBP, IDS, RPA1, TCF7L2, RFC2, EPHA2, SKI, CTBP2, TUBA1A,
CDK5, MSN, MNT, MYC, ARFGEF2, HIC2, TBX1, VLDLR, KIF5C, EPM2A, SERPINF1, TCOF1, TERT, EMX2, AXIN2, MAK, KIF2A, GATA3, ARHGEF1, LMNB1, FAT1, OFD1, KIT, BCR, RHOA,
RARA, DYNC1H1, METRNL, GJA5, MOK, EML1, WNT1, FER, DCLK2, NES, PAX6, ATOH1, AFDN, OTX1, NDEL1, ERCC4, CALB2, SMS
